Organism: Xenopus tropicalis
Source: Alliance of Genome Resources disease annotations
Evidence codes: IEA electronic annotation

Associated genes (7):
- map2k4 (mitogen-activated protein kinase kinase 4): implicated via orthology, IEA based on MAP2K4 (Hsa)
- ccng1 (cyclin G1): marker via orthology, IEA based on CCNG1 (Hsa)
- ncam1 (neural cell adhesion molecule 1): marker via orthology, IEA based on NCAM1 (Hsa)
- pten (phosphatase and tensin homolog): marker via orthology, IEA based on PTEN (Hsa)
- ehf (ETS homologous factor): marker via orthology, IEA based on EHF (Hsa)
- wt1 (WT1 transcription factor): marker via orthology, IEA based on WT1 (Hsa)
- arhgef10l (Rho guanine nucleotide exchange factor 10 like): implicated via orthology, IEA based on ARHGEF10L (Hsa)

Disease: ovarian serous carcinoma
An ovarian carcinoma that has material basis in the lining of the ovary and produces a serum-like fluid.
Identifier: DOID:0050933
Synonyms: serous carcinoma of ovary
Parent terms: is a ovarian carcinoma
